Disease: Gait, Drop Foot
Species: Homo sapiens
Database: DisGeNET, curated associations
UMLS: C0427149
Class: Finding

Associated genes (4):
- L1CAM (L1 cell adhesion molecule): score 0.30; CTD; 1 papers
- SOD1 (superoxide dismutase 1): score 0.30; CTD; 1 papers
- MSL3 (MSL complex subunit 3): score 0.30; CTD; 1 papers
- TTC19 (tetratricopeptide repeat domain 19): score 0.30; CTD; 1 papers
